Relations of Homo sapiens MYO9B in curated interaction databases, through Pathway Commons

MYO9B interacts with ACTA1 (HPRD) [PMID 9490638]; ACTB (BioGRID) [PMID 34079125]; ACTG1 (BioGRID) [PMID 35271311]; ARFGEF1 (IntAct/HPRD) [PMID 15644318]; BAP1 (BioGRID) [PMID 34591877]; BPNT1 (IntAct/BioGRID) [PMID 28514442]; BRD3 (BioGRID) [PMID 30554943]; BRD7 (BioGRID) [PMID 30940648]; C1orf54 (BioGRID) [PMID 33961781]; CA6 (BioGRID) [PMID 33961781]; CALM1 (BioGRID/HPRD) [PMID 9490638, 35271311]; CALM2 (BioGRID/HPRD) [PMID 9490638, 35271311]; CALM3 (BioGRID/HPRD) [PMID 9490638, 35271311]; CAMK1 (IntAct/BioGRID) [PMID 32707033]; CCDC8 (BioGRID) [PMID 24711643]; CCNF (BioGRID) [PMID 36114006]; CDC42 (BioGRID) [PMID 31871319]; CDH5 (IntAct/BioGRID) [PMID 28514442]; CIAO2A (BioGRID) [PMID 33961781]; CIT (BioGRID) [PMID 31586073]; CITED1 (BioGRID) [PMID 33961781]; CTBP1 (IntAct) [PMID 31041561]; CUL3 (BioGRID) [PMID 35563538]; DCAF8 (BioGRID) [PMID 35271311]; DICER1 (BioGRID) [PMID 35271311].
MYO9B interacts with DKK3 (IntAct/BioGRID) [PMID 28514442]; DQX1 (IntAct/BioGRID) [PMID 28514442, 33961781]; ECD (BioGRID) [PMID 35271311]; EID1 (IntAct/BioGRID) [PMID 28514442]; EIF2B5 (BioGRID) [PMID 33961781]; EMILIN1 (BioGRID) [PMID 33961781]; ESR2 (BioGRID) [PMID 29509190]; FAM131B (IntAct/BioGRID) [PMID 28514442]; FAXC (BioGRID) [PMID 33961781]; FBXW7 (BioGRID) [PMID 33658012]; FOXG1 (IntAct/BioGRID) [PMID 25609649]; FOXL1 (IntAct/BioGRID) [PMID 25609649]; GPR182 (BioGRID) [PMID 33961781]; GPRASP2 (BioGRID) [PMID 24778252]; GRK5 (BioGRID) [PMID 22952844]; H1-2 (IntAct/BioGRID) [PMID 30021884]; H1-5 (IntAct/BioGRID) [PMID 30021884]; HERC2 (BioGRID) [PMID 25476789]; HIF1A (BioGRID) [PMID 27320910]; HLA-DPA1 (BioGRID) [PMID 26186194]; HMGN3 (IntAct/BioGRID) [PMID 30021884]; HSPB8 (BioGRID) [PMID 33961781]; IFT43 (IntAct/BioGRID) [PMID 28514442]; KIF23 (BioGRID) [PMID 31586073]; LCN15 (BioGRID) [PMID 26186194].
MYO9B interacts with LRRC31 (BioGRID) [PMID 33005030]; LRRC41 (IntAct/BioGRID) [PMID 16169070]; MAGEA9 (BioGRID) [PMID 33961781]; MAGEA9B (BioGRID) [PMID 33961781]; MAPRE3 (BioGRID) [PMID 34079125]; MCC (BioGRID) [PMID 33961781]; MCM2 (BioGRID) [PMID 25963833]; MOAP1 (IntAct/BioGRID) [PMID 28514442]; MOB4 (IntAct) [PMID 16169070]; MYC (IntAct/BioGRID) [PMID 17314511, 29467282]; MYL6 (BioGRID) [PMID 35271311]; MYL6B (BioGRID) [PMID 35271311]; NAP1L1 (BioGRID) [PMID 35271311]; NAP1L4 (BioGRID) [PMID 35271311]; NEFM (BioGRID) [PMID 35271311]; NEURL4 (IntAct) [PMID 29426014]; NEUROG3 (IntAct/BioGRID) [PMID 28514442, 33961781]; NHLRC2 (BioGRID) [PMID 30397336]; NOMO1 (IntAct/BioGRID) [PMID 30021884]; NPM1 (BioGRID) [PMID 35271311]; NTRK1 (BioGRID) [PMID 25921289]; PCBP1 (BioGRID) [PMID 27684187]; PFN1 (BioGRID) [PMID 34079125]; PJA1 (BioGRID) [PMID 35271311]; PKN2 (IntAct/BioGRID) [PMID 21900206].
MYO9B interacts with PLEKHA4 (BioGRID) [PMID 31091453]; PPM1G (BioGRID) [PMID 35271311]; PRKN (BioGRID) [PMID 35256949, 35509820]; RARA (BioGRID) [PMID 35271311]; RBM33 (IntAct/BioGRID) [PMID 26186194, 28514442]; RCN1 (IntAct/BioGRID) [PMID 30021884]; RHOA (IntAct/BioGRID) [PMID 15644318, 31871319]; RHOB (BioGRID) [PMID 31871319, 34079125]; RHOC (BioGRID) [PMID 31871319]; RHOF (BioGRID) [PMID 31871319]; RIOX1 (IntAct/BioGRID) [PMID 24981860]; RYBP (IntAct) [PMID 34316702]; SDF4 (IntAct/BioGRID) [PMID 26186194, 28514442, 33961781]; SENP3 (BioGRID) [PMID 33961781]; SKAP1 (IntAct/BioGRID) [PMID 26186194, 28514442]; SLC25A13 (HPRD) [PMID 16169070]; SOX2 (BioGRID) [PMID 34732716]; TARBP2 (BioGRID) [PMID 35271311]; TMOD4 (IntAct/BioGRID) [PMID 28514442]; TNIP2 (BioGRID) [PMID 27609421]; TOP3B (BioGRID) [PMID 35748872]; TRIM25 (BioGRID) [PMID 29117863]; TRIM52 (BioGRID) [PMID 33961781]; TRIM67 (BioGRID) [PMID 36215168]; TSFM (HPRD) [PMID 16169070].
MYO9B interacts with VIRMA (BioGRID) [PMID 29507755]; VRK1 (BioGRID) [PMID 35271311]; ZCCHC10 (BioGRID) [PMID 33961781]; ZNRD2 (BioGRID) [PMID 33961781]; ZRANB1 (BioGRID) [PMID 35944360].